Set: Genes with Mutations Associated with Atopic Dermatitis
Species: Homo sapiens
Database: Enrichr library Elsevier Pathway Collection
Set type: genes taking part in a curated pathway
Resource: http://www.transgene.ru/disease-pathways/

Genes (14):
ADRB2 CCL5 FLG IL10 IL13 IL31 IL33R IL4 IL4R IRF2 NOD1 SPINK5 TLR2 TLR9
